# BIOCARTA_HSP27_PATHWAY

Organism: Homo sapiens
Source: MSigDB 2026.2.Hs, BioCarta pathways

Stress Induction of HSP Regulation. Mammalian cells can respond to a variety of stresses such as heat, cold, oxidative stress, metabolic disturbance, and environmental toxins through necrotic or apoptotic cell death, while increased expression and phosphorylation of heat shock proteins such as Hsp27 can protect cells against cellular stress. Heat shock proteins commonly exhibit molecular chaperone activity and also interact with a wide variety of proteins to exert specific effects. The small heat shock protein Hsp27 exists as monomers, dimers, and oligomers in the cell, and each form has distinct activities. Oligomers are the main form of Hsp27 with molecular chaperone activity and are disrupted by phosphorylation of Hsp27 to form dimers and monomers. S-thiolation of Hsp27 on cysteine also dissociates oligomers and may provide another route of regulating the action of Hsp27 in stress. Map kinase cascades mediate Hsp27 phosphorylation. Heat stress activates the p38 kinase cascade and induces phosphorylation of Hsp27 by the downstream Map kinases Mapkapk2 and Mapkap3. Cytokines such as TNF and IL-1 can also induce Hsp27 phoshorylation through this Map kinase cascade, protecting cells in some settings against cytotoxic responses. In stressful conditions, dissociation of oligomeric Hsp27 by phosphorylation may allow lower molecular weight forms to perform other non-chaperone functions. One action of Hsp27 induced by stress is to protect cells against apoptosis and a common component of apoptotic pathways is the mitochondrial release of cytochrome c. One way that Hsp27 reduces apoptosis is by preventing the release of cytochrome c and by binding to cytochrome c in the cytosol. Downstream, Hsp27 also blocks caspase 9 activation and the subsequent activation of caspase 3, inhibiting the rest of the proteolytic caspase cascade. Yet a further role of Hsp27 in blocking apoptosis is through blocking Fas-induced apoptosis. Fas is a receptor in the TNF receptor gene family that induces apoptosis when stimulated by its cell-bound ligand, Fas-ligand. Fas induces apoptosis through two pathways, one mediated by the protein Daxx. Phosphorylated Hsp27 dimers block apoptosis by binding with Daxx and preventing downstream activation of the kinase Ask1. The interaction of Hsp27 with actin filaments may also prevent apoptosis triggered by some agents like staurosporine that damage actin. Unphosphorylated Hsp27 monomers regulate actin filament growth by binding to the end of fibers and capping them. Finally, Hsp27 appears to prevent damage to cells by reactive oxygen species (ROS), by altering the oxidative environment of the cell through induction of glutathione expression, as well as blocking apoptosis induced by ROS. Modulation of Hsp27 expression and phosphorylation may provide a useful means to alter cellular sensitivity to stress.

Members (14):
HSPB2, IL1A, TNF, MAPKAPK3, APAF1, ACTA1, CASP9, FASLG, HSPB1, DAXX, BCL2, FAS, CASP3, MAPKAPK2
